GO term: xanthine catabolic process
Species: Candida dubliniensis CD36
Database: Gene Ontology annotations
Description: The chemical reactions and pathways resulting in the breakdown of xanthine, 2,6-dihydroxypurine, a purine formed in the metabolic breakdown of guanine but not present in nucleic acids.
Identifier: GO:0009115
Synonyms: xanthine breakdown; xanthine catabolism; xanthine degradation
Parent terms: is a purine nucleobase catabolic process; is a xanthine metabolic process
Aspect: biological process
Evidence codes: IEA electronic annotation

Genes annotated directly (1):
- CD36_16390 (uncharacterized protein): acts upstream of or within, IEA
